Organism: Drosophila melanogaster
Source: FlyBase phenotype annotations (phenotypic class, or the anatomical structure affected)

Genes whose perturbation gives this phenotype (43):
- Amph (Amphiphysin): amp<1>
- Antp (Antennapedia): Antp<Ns-rvC3> (somatic clone) PMID:15013806; Antp<25> (somatic clone) PMID:1974324
- Antp::Scr: Antp::Scr<ASHC.hs> (ectopic, heat sensitive) PMID:7900989; Antp::Scr<ASH.hs> (ectopic, heat sensitive) PMID:7900989
- app (approximated): app<s>
- bs (blistered): bs<03267> PMID:9550715
- btd (buttonhead): btd<XG> (somatic clone) PMID:27578786
- bwl (bow-legged): bwl<1>
- crol (crooked legs): crol<06470> PMID:10753511; crol<k08217> PMID:10753511
- ct (cut): ct<kf-1>; ct<kf-2> PMID:17248929; ct<JC20> PMID:17248929
- dac (dachshund): dac<3> (somatic clone) PMID:11714676
- dachs (dachs): dachs<1>
- Dll (Distal-less): Dll<1> PMID:10603339; Dll<3> PMID:9778507; Dll<3> PMID:10603339; 4 more
- dsh (dishevelled): dsh<ΔPDZ> PMID:35542970; dsh<1> PMID:35542970
- e(y)3 (enhancer of yellow 3): e(y)3<4> (male limited); e(y)3<4> PMID:15616585; e(y)3<4> PMID:19556896
- exd (extradenticle): exd<1> PMID:9012512
- fj (four-jointed): fj<2> PMID:7555705; fj<3> PMID:7555705
- fng (fringe): fng<13> (somatic clone) PMID:10357895; fng<13> (somatic clone) PMID:9806911
- ftz-f1 (ftz transcription factor 1): ftz-f1<17> PMID:10078197
- grn (grain): grn<SPJ9> (somatic clone) PMID:11044401; grn<7L> (somatic clone) PMID:11044401; grn<7J> (somatic clone) PMID:11044401
- Gug (Grunge): Gug<35> (proximal, somatic clone) PMID:11874908
- hth (homothorax): hth<P1-Δ15> (somatic clone) PMID:9450936; hth<C1> (somatic clone) PMID:9834190; hth<P1-K6-1> (somatic clone) PMID:9450936; 2 more
- insc (inscuteable): insc<K305R> PMID:38589651
- jing (jing): jing<unspecified> (somatic clone) PMID:16510782; jing<22F3> (somatic clone) PMID:16510782
- klu (klumpfuss): klu<212lR51C> PMID:9272953
- l(2)40Fd (lethal (2) 40Fd): l(2)40Fd<2> PMID:2111264
- Lim1 (LIM homeobox 1): Lim1<R16.3> PMID:11076760; Lim1<R21.3> PMID:11076760; Lim1<R32.1> PMID:11076760; 9 more
- M(2)58F (Minute (2) 58F): M(2)58F<1> PMID:17246581
- M(3)80 (Minute (3) 80): M(3)80<1> (heat sensitive) PMID:6795082
- M(3)96CF (Minute (3) 96CF): M(3)96CF<1> PMID:17246581
- M(3)99E (Minute (3) 99E): M(3)99E<1> PMID:17246581
- Med (Medea): Med<15> PMID:9502722; Med<11> PMID:9502722
- mor (moira): mor<2> (somatic clone) PMID:9256357; mor<4> (somatic clone) PMID:9256357; mor<1> (somatic clone) PMID:9256357
- N (Notch): N<l1N-3> (distal, somatic clone) PMID:9806911; N<55e11> (somatic clone) PMID:10357895
- Nulp1 (Nuclear localized protein 1): Nulp1<4> PMID:29437009; Nulp1<3> PMID:29437009; Nulp1<1> PMID:29437009; 1 more
- PhKgamma (Phosphorylase kinase gamma): PhKγ<e57> PMID:7808409; PhKγ<e32> PMID:7808409
- Ser (Serrate): Ser<+r83k> PMID:9310337; Ser<Bd-3> PMID:9310337
- sona (sol narae): sona<13> PMID:27535473
- ss (spineless): ss<UAS.A5> (distal) PMID:9573046
- Su(H) (Suppressor of Hairless): Su(H)<2> (distal, somatic clone) PMID:9806911
- tar (tarry): tar<1>
- TfAP-2 (Transcription factor AP-2): TfAP-2<1215> PMID:17893729; TfAP-2<15> PMID:17893729
- Tollo (tollo): Tollo<58> PMID:21158756; Tollo<59> PMID:21158756
- tsh (teashirt): tsh<md621> PMID:10842058

Further genes annotated to more specific terms (16):
Rcd4 l(2)k10209 kis wg Mhc DCTN1-p150 uex Pcl Sb Ubx pcm Gorab ana1 ctp unc-4 HnRNP-K

Phenotype: femur
Large, third most proximal segment of the adult leg. It is located between the trochanter and the tibia.
Identifier: FBbt:00004644
Parent terms: is a segment of leg
Child terms with annotated genes: prothoracic femur (8); mesothoracic femur (8); metathoracic femur (16); femoral chordotonal organ (6)
